Organism: Homo sapiens
Source: miEAA, miRBase Seed family mature

microRNAs (2):
- hsa-miR-1268a
- hsa-miR-1268b

microRNA set: GGGCGUG
